# mitochondrial complex IV deficiency nuclear type 4

Organism: Rattus norvegicus
Source: Rat Genome Database disease ontology annotations
Evidence codes: ISO sequence orthology

A COX deficiency, benign infantile mitochondrial myopathy that has material basis in homozygous or compound heterozygous mutation in the SCO1 gene on chromosome 17p13.1.

Genes annotated directly (1):
- Sco1 (synthesis of cytochrome C oxidase 1): ISO from OMIM; ISO from ClinVar PMID:11013136

Identifier: DOID:0070493
Synonyms: MC4DN4; SCO1-RELATED CONDITION
Parent terms: is a autosomal recessive disease; is a COX deficiency, benign infantile mitochondrial myopathy
